Set: B-50_cell
Species: Homo sapiens
Database: Enrichr library Jensen TISSUES
Set type: genes or proteins expressed in a tissue or cell type
Resource: http://tissues.jensenlab.org/

Genes (12):
- GAP43 (growth associated protein 43)
- CALM2 (calmodulin 2)
- CALM3 (calmodulin 3)
- TNFRSF25 (TNF receptor superfamily member 25)
- TOR1B (torsin family 1 member B)
- BASP1 (brain abundant membrane attached signal protein 1)
- OMP (olfactory marker protein)
- NRGN (neurogranin)
- CALM1 (calmodulin 1)
- TOR1A (torsin family 1 member A)
- MARCKS (myristoylated alanine rich protein kinase C substrate)
- RNASE13 (ribonuclease A family member 13 (inactive))
